# Inherited acute myeloid leukemia ORPHA:319465

Organism: Homo sapiens
Source: Enrichr library Orphanet Augmented 2021
Set type: genes associated with a disease
Resource: http://www.orphadata.org/

Genes (104):
H3C10, MTARC1, CHRNA2, GCOM1, STAB1, MPIG6B, DYTN, CD36, H2BC18, ADAP2, CLEC1B, WDFY3, HLX, GCSAML, DEFB132, MS4A3, ATAD2B, PLA2G4F, ARRB1, CSF3R, MED13L, EVPL, CCDC125, ITGA2B, NCOA4,
UGT2B28, TRGC1, H2BC4, FCGR1BP, CSF2RA, DOCK5, ARID2, KRT1, SP1, TGM6, S100P, H2BC7, RNASE2, CRISP3, CPA3, ERCC6L2, MPO, KMT2C, UGT2B11, RAB44, ACOX1, LYZ, TUBB1, HBA1, PLA2G2F,
CTSG, MAP3K1, TAL1, KLF4, CLEC10A, H4C5, PDE3B, CSTA, H2BC21, PYGL, GATA2, TGM3, HOXA10, ATP8B4, ELOVL7, HBA2, H2AC20, H2BC17, ZNF652, MPL, H2AC11, MAML3, ARG1, RC3H1, GATA1,
FOXO3, CFD, H2AC6, HDC, P2RY2, ELANE, H2AC17, ADGRE2, PIK3CB, CEBPA, TET2, HAL, NFE2, LGALS12, RREB1, FCGR1A, FCER1A, FCHO2, RGS18, MAFB, TRIM10, PCSK6, ACP3, CLEC12A, FLT3,
DSC2, OTULINL, H2AC13, TYRO3P
